small-subunit processome (GO:0032040)
Mus musculus, miEAA, GO Annotations indirect mature

microRNAs (67):
mmu-miR-1195, mmu-miR-149-5p, mmu-miR-466l-5p, mmu-miR-129-5p, mmu-miR-150-5p, mmu-miR-129-2-3p, mmu-miR-466k, mmu-miR-466e-5p, mmu-miR-5125, mmu-miR-9-5p, mmu-miR-466p-5p, mmu-miR-145a-5p, mmu-miR-298-5p, mmu-miR-3073a-5p, mmu-miR-1897-5p, mmu-miR-1198-5p, mmu-miR-466d-5p, mmu-miR-7b-5p, mmu-miR-5127, mmu-miR-294-3p, mmu-miR-124-3p, mmu-miR-127-3p, mmu-miR-654-3p, mmu-miR-470-5p, mmu-miR-3079-3p,
mmu-miR-370-3p, mmu-miR-466i-5p, mmu-miR-466a-5p, mmu-miR-350-3p, mmu-miR-291a-5p, mmu-miR-1950, mmu-miR-1953, mmu-miR-3085-3p, mmu-miR-3089-5p, mmu-miR-1896, mmu-miR-302a-3p, mmu-miR-468-3p, mmu-miR-324-3p, mmu-miR-186-5p, mmu-miR-302d-3p, mmu-miR-125b-2-3p, mmu-miR-686, mmu-miR-3110-5p, mmu-miR-709, mmu-miR-302b-3p, mmu-miR-329-3p, mmu-miR-3100-5p, mmu-miR-362-3p, mmu-miR-129-1-3p, mmu-miR-105,
mmu-miR-448-5p, mmu-miR-3087-3p, mmu-miR-291a-3p, mmu-miR-1187, mmu-miR-337-3p, mmu-miR-3064-5p, mmu-miR-1930-5p, mmu-miR-450b-3p, mmu-miR-3470b, mmu-miR-691, mmu-miR-291b-5p, mmu-miR-433-3p, mmu-miR-511-3p, mmu-miR-1192, mmu-miR-802-5p, mmu-miR-495-3p, mmu-miR-295-3p
